# HP_DECREASED_CIRCULATING_ADENOSYLCOBALAMIN_CONCENTRATION

Organism: Homo sapiens
Source: MSigDB 2026.2.Hs, Human Phenotype Ontology

Decreased circulating adenosylcobalamin concentration. The concentration of adenosylcobalam in the blood circulation is below the lower limit of normal. Adenosylcobalamin is one of the active forms of vitamin B12. [https://orcid.org/0000-0002-0736-9199]

Members (10):
- ABCD4 (ATP binding cassette subfamily D member 4)
- LMBRD1 (LMBR1 domain containing 1)
- MMAA (metabolism of cobalamin associated A)
- MMAB (metabolism of cobalamin associated B)
- MMACHC (metabolism of cobalamin associated C)
- MMADHC (metabolism of cobalamin associated D)
- MTHFD1 (methylenetetrahydrofolate dehydrogenase, cyclohydrolase and formyltetrahydrofolate synthetase 1)
- MTR (5-methyltetrahydrofolate-homocysteine methyltransferase)
- MTRR (5-methyltetrahydrofolate-homocysteine methyltransferase reductase)
- PRDX1 (peroxiredoxin 1)

Exact source: HP:0003145
